# Walker-Warburg syndrome

Organism: Homo sapiens
Source: Enrichr library Rare Diseases GeneRIF ARCHS4 Predictions
Set type: genes associated with a disease
Resource: https://www.ncbi.nlm.nih.gov/gene/about-generif

Genes (200):
MYL1, MYL3, LRRC14B, ZBTB47, HRC, ANKRD23, ADCY6, KIF1C, RP11-451G4.2, ALPK3, RPL7P3, TEAD1, FBP2, ABRA, RUSC2, COL4A2, NT5C1A, AGL, ACTA1, PRKAG3, TACC2, SVIL, CA3, USP13, KLHL41,
ADSS1, SLC25A4, TCAP, HSPB6, UCP3, MYH2, DUSP3, TNNI2, SHISA4, APOBEC2, MYO18B, LAMB2, SAMD4A, SETD7, ZYG11B, SRPK3, FHOD3, NDUFS1, MYADML2, MYBPC1, RP11-766F14.2, GPC1, MXRA7, SRL, ATP2A2,
COX6A2, TMOD4, SLC41A1, ITGA7, CAND2, MEGF8, HSPB7, LDB3, CAVIN4, COQ8A, XIRP2, AK1, ART3, CAP2, MYOZ1, TRDN, JPH2, PROB1, TRIM54, PPP1R3A, PXDN, CASQ2, TCEA3, PHKA1, LRRC2,
MYF6, PPP2R3A, SLN, DES, MYPN, UNC45B, SMTNL2, DUSP13B, PDLIM3, WI2-1896O14.1, MYOM2, POPDC1, ACTN3, XIRP1, STAC3, PYGM, KLHL40, SMYD1, TMEM38A, SPEG, PDLIM5, C10orf71, SNTA1, ANKRD2, SYPL2,
SMPX, CDC42BPB, TMEM52, ARHGEF17, VGLL2, TTN, FBXO40, PPP1R3C, TNNC1, CACNA1S, PGM1, ASB11, TNNI1, SYNPO, ENO3, PGAM2, AMPD1, MYH7, PHLDB1, CFL2, MAP4, PTPRM, RYR1, MYLK2, CKMT2,
ASB2, DNAJB5, HSPB8, PDE4DIP, LRRC20, DHRS7C, OLFML2A, HSPB2-C11orf52, TNNT3, GYS1, RTN2, PACSIN3, SEMA6C, AMOTL1, STYXL2, FHL1, DCAF6, CSRP3, FHL3, ACTN2, PPDPFL, KLHL31, MYOM1, TRIO, RBM24,
MYOM3, NRAP, SYNPO2L, PERM1, MYOZ3, TNNT1, SMTNL1, PLPP7, SMCO1, MYBPC2, KBTBD12, KCNJ12, HHATL, CASQ1, AC013461.1, PALLD, PFKM, ATP2A1, TNNC2, CORO6, CKM, SCN4A, SGCG, NEB, CMYA5,
PEBP4, KLHL38, LMCD1, TXLNB, MYOT, SH3BGR, NFE2L1, MYOZ2, LRRC39, FITM1, HDLBP, HJV, CACNG1, LMOD2, FYCO1, MB, ADPRHL1, LAMC1, JCAD, TPM2, ASB10, LAMA2, CH17-472G23.4, RPL3L, OBSCN
